# PMC12486367-Supplementary_Data2.pdf-423-ZNF184_ZNF184

Organism: Homo sapiens
Source: Harmonizome dataset Rummagene Transcription Factor Associations 2026
Set type: transcription factor
Association: gene-transcription factor associations from automated text-mining of biomedical literature
Measurement: association by text-mining

Genes (60):
CD244, KLHL29, PIGK, ZNF518B, PHRF1, TGFB1I1, UPF3B, ING1, CCDC88A, MAP2, SRGN, PTK7, TRIP11, DMTF1, EFNA5, GTF2H1, KDM3B, EGFL6, PCDHAC2, TTC22, SEC31B, ZNF467, POGLUT3, GPN3, TMEM52,
EPOR, PCDH12, KDM4A, TIMM17A, DHFR, EDEM1, MKLN1, TMEM88, KCNK5, CHMP2A, LAMP1, CHP1, SERINC3, ADCY6, DNM3, LTBR, MUC3A, TAF4B, KLF9, MID1, SMYD5, ARL4A, APEX1, PRICKLE4, ZBED3,
SERTAD1, KRT7, NCSTN, GNL3L, RAB3GAP1, VPS52, POLR2H, UBE4B, CEP192, MCMBP

Study: PMC12486367
